Transcription factor: Sp9 (trans-acting transcription factor 9) (part 2 of 2)
Species: Mus musculus
Database: TFLink, small- and large-scale evidence

Targets, continued:
Pex13, Hk1, Ncoa5, Prkag2, Zfhx3, Pccb, Wdr3, Cpt1b, Mrps16, Sbspon, Gng8, Mrpl10, Dhx34, Pvalb, Ppwd1, Chchd7, Ccnt2, Slc38a6, Gm9776, Klhdc8a, Adam19, Twnk, Ypel3, Fkbp8, Kcna1,
Ccnd2, Trip13, Taz, Zmym4, Tasp1, Dixdc1, Rida, Xrra1, Smtn, Meltf, Ptpdc1, Parp8, Ddx18, C4b, Gtf2a2, Large2, Tgm1, Slc9c1, Hook1, Polr2j, Tab1, Eef1akmt1, Fam13c, Arhgef12, Rps6kb2,
Rabep2, Hic1, Pip5k1b, Cripto, Mlh3, Rnaset2b, Senp7, Zfp850, Tamm41, Prickle3, Sumf2, Cdca8, Ccar2, Wdr54, Pdgfra, Cox17, Actl6b, Aaas, Ice1, Ift88, Rnf157, Slc7a10, Ptgs1, Odad4, Npas4,
Prss16, Dtd2, Fam221a, Mia2, Dhx9, Ppie, Odad1, Ehd2, Irf2, Scamp4, Plxna3, Cbfa2t2, Naaa, Rasa4, Farsb, Rps25, Pds5a, Nme1, Arl6ip4, Ccdc136, Kmt5b, Srl, Col16a1, Cimap2, Depdc1b,
Atp2b4, Hltf, Nr1d1, Vhl, Prdm8, Alox8, Psmg4, Aco2, Foxl3, Col6a2, Foxred2, Gm7008, Cbx6, Golga3, Gltp, Zc3h12b, Med9, Grip2, Ano4, Dnaaf10, Aldh9a1, Fndc1, Rusc2, Rnf123, Ascc1,
Ndufb7, Reep2, Mfap3l, Eno1, Ca4, Nmnat3, Enkd1, Chodl, Atg12, Tada2a, Ak6, Sorcs1, Sncb, Ccdc138, Fyttd1, Pik3cd, Rtn1, Mrps12, Mcoln1, Capn1, Ccdc181, Sec13, Dhx36, Cmpk1, Spats1,
Amz1, Cpsf3, Smpd3, Acp6, Unc119, Eif2b5, Naa30, Chsy1, Plvap, Cdc5l, Atg2a, Adgrl4, Sema3c, Tmem141, Pmm1, Inpp4b, Abr, Irf2bp1, Gdpgp1, Tsc22d1, Slc68a1, Csnk2b, Abi2, Abca1, Rab5b,
Nhlrc4, Fbxo10, Mroh1, Phospho1, Amer3, Bpnt1, Snorc, Sfxn3, Rtn4ip1, Man2a2, Ddx19b, Armcx4, Nsmf, Spmap2l, Celf5, Cd44, Lypla2, Tmem184a, Mgst3, Tet1, Zfp958, Smg8, Pih1d1, Mtfr1l, Ivd,
Whrn, Slc44a1, Acbd4, Pcyt1a, Cacna1i, Zfp39, Camta1, Kif11, Ccdc126, Actn4, Flywch2, Cry1, Ints3, Smyd4, Zfp382, Phf19, Zmym2, Ppp4r1, Timm50, Tmem218, Gabrg3, Kbtbd4, Pag1, Sh3glb2, Akap1,
Pabpc2, Sntb1, Napg, Chchd5, Als2, Abcc9, Sorcs2, Ncoa6, Fam151b, Slx4, Pinx1, Slc38a11, Epn1, Lrrc57, Lrfn3, Prdm13, Caml, Gcgr, Tmem63b, Fam120a, Suox, Znrf1, Cfap299, Gm13889, Cilk1,
Trmt1, Naxe, Ctnnb1, Fchsd1, Arap1, Ptchd1as, Apbb1, Grin3b, Hddc3, Dclre1c, Plaat1, Nr2e1, Acyp1, Thsd1, Rfc4, Nup210l, Xrcc1, Ttc13, Dtx3, Actn3, Chmp2a, Trappc12, Ptpru, Ppp1r8, Ptpn13,
Tbc1d14, Nifk, Mrps24, Ube2v1, Dnmt3a, 9530068E07Rik, Dnaja1, Zfp462, Rap1gds1, Sphkap, Pkp3, Saxo2, Fbxo31, Kndc1, Agfg2, Kpna2, Anp32e, Morf4l1, Paip2, Lrpprc, Bcorl1, Trmt44, Zfand1, H2az2, Rerg,
Dyrk2, Nucleolin, Slc2a6, Kat14, Rgs9, Epg5, Lamtor1, Utp15, Dnhd1, Gm20503, Raver2, Parpbp, Tmprss2, Bcas3, Nup155, Aste1, Cdkl2, Ptp4a1, Sart3, Cldn19, Hps1, Xkr8, Nsun3, Plekho1, Zfp593,
Pdcd2, Trp53bp1, Nuak2, Psmd14, Ogfrl1, Sgsm1, Pcca, Slc25a19, Cdin1, Rmnd1, Klf3, Henmt1, Kcnk5, Ncdn, Sidt2, Cln5, Sumo3, Efnb2, Rad18, Nrbp2, Arnt, Spag1, Nat10, Tbata, Ly6e,
Dcdc2a, Rbpms2, Nr1h3, Gatad2a, Dnajc13, Anks6, Gm20390, Pfkfb2, Rnf182, Aadat, Xxylt1, Celf4, Fkbp10, Epn3, Gm10762, Rnpc3, Mars2, Lamtor2, Obsl1, Ndufs7, Nipal4, Bbs7, Airim, Mettl13, Aig1,
Slc38a7, Pot1b, Esam, Wbp1, Cyrib, Rims4, Tecpr1, Txn2, Ppp1r14bl, Onecut1, Rad17, Ntm, Capn10, Anxa3, Kcnmb4, Imp4, Grk3, Haus3, Cars1, Lsm10, Zng1, Flcn, Ppp1r7, Cr2, Zfp109,
Trappc3, Zfp606, Gda, Erbb3, Snrpd3, Bag2, Eif3d, Ccdc43, Egfem1, Klhdc8b, Faf1, Luc7l, Cirsr, Etv6, Cdc42ep1, Gdap2, Vcf1, Hikeshi, Pax8, Plppr3, 4933408J17Rik, Pheta2, Srrm3, Ccn2, Ltbp4,
Atp6v0a2, H2ac4, Kremen1, Vps33a, Epb41l4b, Golt1a, Sp1, Tex261, Alg8, Osmr, Pir, Atg13, Zfp28, Cfap58, Hddc2, Gucy1a2, Mt1, Crybg2, Vps26c, Slc30a6, Dazap1, Igf1, Gm26938, Rps12, Mcam,
Anapc5, Slc6a8, Prkd2, Olfml2a, Zfp641, Bsdc1, Aldoa, Lrrc40, Pcdhgc3, Rps6kc1, Jarid2, Prrt3, Hsd17b4, Pigb, Khdrbs1, St8sia3, 9430015G10Rik, Tnip1, Col4a1, Slc6a21, Appl2, Col11a1, Srrm2, Qpctl, Aldh7a1,
Limk1, Usp12, Cth, Naf1, Barhl1, Iqcg, Gsto1, Mrpl14, Cklf, Cyp24a1, Pqbp1, Tlcd2, Cnih2, Chaf1b, Igf2bp3, Them4, Setdb2, Tgtp2, Pop5, Prdm10, Zbtb9, Aspa, Atg9b, Ncapg2, Apex2,
Clptm1l, Izumo2, Bbof1, Pebp1, Spata18, Avp, Sco1, Rdm1, Cep120, Tia1, Zfp174, Vmac, Tmem234, Rgs3, Tmem91, Slc35h1, Xntrpc, Palm3, Ube4a, Svbp, Med28, H2ax, Cnih4, Ap4e1, Tnfsfm13,
Hdac1, Mon2, Supt3, Fst, Armh4, Tafa4, Vma12, Cracr2a, Vps51, Pkd1l2, Snrnp70, Mrpl19, Pear1, Tafa3, Mocs1, Lypd3, Qsox1, Snai3, Echs1, 4930447C04Rik, Emc3, Mal, Vldlr, Sack1b, Ahi1,
Pisd, Mrps2, Slc35a4, Ttll13, Gjb6, Ttc34, Tbc1d9b, Kirrel2, Asf1b, Ccnb1ip1, Qrich1, Gm11627, Psmb9, Msi2, Trp73, Yif1a, Xkr5, Sec22b, Lrrc74b, Eif2ak2, Cul4b, Gtpbp6, Rrp12, Pbrm1, Spsb3,
Mamdc4, Cnp, Cabp1, Myh10, Ebp, Pdzd7, Ntn3, Exosc9, Eed, Hdhd2, Vkorc1, Pex16, Rpia, Pak6, Naxd, Mn1, Apip, Ckap2l, Rorc, Ift81, Nup42, Prickle2, Prmt2, Panx2, Akap8l,
Eif2d, Ncmap, Trmo, Pttg1, Exosc4, Dus1l, Ints14, Impdh2, Actrt3, Plag1, Dolk, Cfap57, Lhcgr, Mmut, Klhl22, Galnt2, Fez1, Cdk9, Vcan, Afap1, Herc3, Slc1a3, Ciao1, Ndfip2, Lipo3,
Snrpd2, Ttpal, Gart, Plekha2, Mycn, Pomk, Dmrtc2, Aunip, Atp8a1, Bcan, Cwh43, Patj, Pgd, Chd3, Tmco1, Gjb1, Gm16181, Schip1, Crlf3, Tgfbi, Spock3, Nbea, Ccnl1, Man2b1, Atg16l2,
Apmap, Rmnd5b, Ogdhl, Rusf1, Supt20, Mogat2, Trmt10c, Mettl9, Pink1, Isl2, Hdhd5, Hsd17b7, Spg7, Meis3, Slc25a53, Chst5, Osbp2, Yap1, Ca10, Wdr36, Slc11a2, Specc1, Irag1, Retreg2, Dcp1a,
Phactr2, Or8b36, Ppat, Sucla2, Erfe, Tm7sf3, Mrpl20, Fastk, Trdmt1, Adnp2, Fam222b, Tcf3, Ttc14, Unc5a, Zfp960, Map1a, Ypel1, Ttc28, Tmem101, Nomo1, Klhl2, Git1, Mak16, Gpbp1, Serpini1,
Vars1, Ccnq, Usp31, Pmepa1, Nphp4, H2ac7, Cops6, Lgi4, P2rx7, Ginm1, Ralgps1, Ppp1r2, Siah1b, Tcf12, Slc52a3, Chst9, Dok7, Mpv17l, Arhgef1, Hoxd8, Col8a2, Ndufs5, Coxfa4l3, Nop2, Ddah2,
Eln, Atg14, Tusc1, Crybg3, Prnp, Adarb1, Setd1a, Meis2, Ndc80, Arl4c, Pcnx4, Mtf2, Cpxm2, Psen1, Prkag3, Dand5, Tmbim1, Myo10, Tpd52l1, Tmprss13, Flna, Pcbp2, Pdlim2, Ppp1r16a, 2810408A11Rik,
Thsd4, Psme4, Lrrc61, Lysmd4, Kptn, Fut1, Isg20, Atp11a, 2610318N02Rik, Bltp3a, Rpl21, Rpusd1, Zbtb44, Ifnar1, Dnajc8, Kctd3, Fem1c, Satb1, Osbpl10, Sdha, Kiaa0895, Atp5f1c, Mfsd2a, Cxcl3, Unk,
Sema4a, Gscdt, Hvcn1, Dock6, Cfap97, Blm, Cd55, Dnajc10, Hoxb1, Rnf217, Hacl1, Gm28778, Tmem216, Ankle1, Notch3, Tle6, Adam32, Neurl4, Zfp449, Golga2, Stk16, Pask, Msto1, Cyp39a1, Gpr143,
Nova2, Ankmy2, Galk2, Ccdc15, Gtf3c4, Ttk, Trim11, Il18r1, Rpl11, Ankrd28, Adat3, Phrf1, Trim23, Grid2, Nabp2, Fam50a, Sri, Fer, Dpp6, Rock2, Senp3, Rasa1, Washc3, Rnf167, Atad3a,
Intu, Adamts7, Dzank1, Crtc1, Itprip, Gramd2b, Capzb, Cers4, Abcd4, Zmynd19, Zdhhc24, Tfg, Grpel2, Nrg2, Epha2, Coasy, Rgs7, Timm22, Tsfm, F11r, Zfp579, Sra1, Reps2, Stag2, Fcf1,
Zgpat, Pus10, Wdcp, Fgd1, Calb1, Mau2, Guf1, Raf1, Cabyr, Pygm, Phyh, Aar2, Nkapl, Foxp2, Crygn, Espl1, Pom121, Shb, Nopchap1, Zwilch, Ghdc, Ccnh, Peg10, Adgre5, Nsl1,
Cdkl3, Ssbp2, Ablim2, Tfam, Ostm1, Mcrs1, Upk3a, Nf2, Pik3r2, Hspd1, Mrto4, Pigl, Nrip1, Pno1, Zfp7, Pold3, Exo1, Mpz, Araf, Denr, Spg11, Rnf115, Lrrk1, Drg1, Nip7,
Zfp282, Crbn, Cdkn2aip, Kcnb1, Mri1, Spout1, Nabp1, Ctdspl, Pkm, Coro1a, H2ac8, Cnot7, Mthfd2l, Atxn1, Lmbrd2, Marchf8, Abhd6, 4933402N03Rik, Zzef1, Stip1, Slit1, Acaa1b, Lmbr1, Rps28, Niban1,
U2af1l4, Cep95, Nup188, Krabd3, Suds3, Ube2t, Cpped1, Tmem132b, Lin52, Eif4e, Parvb, Mtch1, Sergef, Gpr101, Slc9d1, Ddx59, Baiap2, Pidd1, Prss48, Glp1r, Rd3, Dennd2a, Kif21b, Aimp1, Psmd9,
Marveld3, Yme1l1, Ngdn, Gpr75, 6430548M08Rik, Mreg, Vps35l, Tfap2c, Map3k4, Nup35, Uap1l1, Echdc3, Rhbdl2, Smn1, Mns1, Nt5m, Zfp384, Gm21985, A130057D12Rik, Ccdc116, Nop53, Tpcn1, Dnajb5, Exoc6b, Mrps14,
Or2t45, Nup88, Baz2a, Adi1, Cux1, Mall, Wfdc3, Zfp467, Brap, Mylk, Mt2, Cys1, Krt17, Tcf7l2, Pdss2, Cmss1, Stxbp2, Fbxw5, Tab2, Rnf170, Zfp882, Zw10, Eif5a, Sdf2, Det1,
Ca13, Phf14, Inpp5k, Fgf10, Uqcc6, Trip4, Cdk11b, Kctd17, Syce3, Rpl5, Pomp, Muc6, Rasal1, Aloxe3, Rasgef1b, Lmbrd1, Ccdc159, Entpd1, Ptch1, Herc1, Nmrk1, Sema3g, Zdhhc21, Rad51ap2, Dnah10,
Mims1, Zc3h14, Smc1a, Mccc2, Nlgn3, Kcnd1, Unc13b, Slc6a20a, Mat2b, Snx25, Cpsf6, Rfwd3, Sds, Snrnp35, Cherp, Tcf4, Atpsckmt, Laptm5, Jmjd1c, Mturn, Map1b, Ubxn10, Copg1, Nfia, Ccnb2,
Wrn, Rab3gap1, Gpi1, Sp3, Ncoa4, Camk1, Abcb4, Mageb3, Impdh1, Taf1d, Pts, Slc9a8, Fgfr3, Gsdme, Rbm19, Ppm1b, Phb2, Abcb1b, Ap1m2, Hemk2, Megf10, Golm1, Ssc4d, Vmn2r69, Abca17,
Mcm4, Mcm10, Myo5c, Taf6, Sec31a, Itga11, Pigt, Net1, Acvr2b, Tmf1, Rffl, Hccs, Usp48, 1700128F08Rik, Chd9, Npffr2, Gins4, Glrx2, Uhmk1, 6430550D23Rik, Atp6v0a1, Gpatch2l, Rpap1, Mcm2, Catspere2,
Ubap2l, Porcn, Rhobtb1, Ruvbl2, Mfge8, Fam124a, Khdrbs2, Gorasp1, Foxc2, Tmem176b, Gstp2, Emc8, Clcn2, Kif3a, Cartpt, Arl2bp, Rasgrp1, Lgals7, Mrpl27, Plcb3, Aifm1, Fgf16, Nsun6, Myh14, Nisch,
Bcl10, Atp5f1e, Pcyt2, Ptchd1, BC034090, Zic4, Pstk, Ppp1cb, H2bc14, Ddi2, Phf1, Lrfn2, Gys1, Kirrel3, Mastl, Phip, Elavl4, Bin3, Lamtor5, Sugct, Commd10, Grhl3, Tmub1, Rae1, Acer2,
Cenpw, Cchcr1, Lrp6, Natd1, Nbeal2, Snx31, Tbc1d13, Insc, Cdc26, Prkcg, Eea1, Syt6, Dnajc22, Nxph4, Kbtbd6, Prkdc, Bphl, Rpl35, Ankrd13b, Afap1l1, Mrps17, Zscan22, Gzf1, Psmb1, Lsm14b,
Trit1, Ptpn21, Ift57, Dnaaf6, Zfp871, Pxk, Clcn3, Slc11a1, Trp53rkb, Gas2l1, Cinp, Fstl3, Gja4, Rccd1, Slc7a5, Lgals8, Mettl5, Dna2, Atf2, Ccdc63, Ythdf1, Disp1, Dhodh, Psmc4, Vamp5,
Hip1, Dhrs7, Sdf4, Polr2l, Efna1, Sf3b1, Traf6, Flt3l, Txnrd1, Eif4e2, Idh1, Il22ra1, Fas, Nipal2, Timm8a1, Espn, Orc1, Birc5, Slbp, Letmd1, Dvl2, Cep170, Nphp1, Snrnp27, Sim1,
Uqcc1, Lfng, Fam89b, Casp16, Lrrc7, Foxj1, Coxfa4, Ttll12, Atp5po, Ctnnd1, Myzap, Mettl1, Sh3bp1, Cops8, Prpf19, Nek11, Hibch, Acat2, Zmat4, Ctdsp1, Secisbp2, Cebpz, Gnpda2, Zdhhc3, Pitrm1,
Sgo2, Lrp4, Gps2, Mboat7, Rufy2, Grcc10, Dok5, Tchp, Oxld1, Gtf2h3, Smarce1, Plec, Fndc11, Pbx4, Dis3l2, Tpd52, Ldlrad3, Sar1a, Tbc1d32, Exoc7, Rbbp7, Atpaf2, Klhl18, Tdp1, Map4k2,
Plgrkt, Fam131a, Psip1, Fth1, Txnip, Grb2, Phf21a, Hmbox1, Tmem9b, Cep295nl, Wdr17, Cdc37, Tmem59l, Acrbp, Bmf, Rab3gap2, Vmn1r4, Smarcc1, Rpl14, Slc12a8, Sfi1, Aifm3, Polr3h, D16Ertd472e, Gm10447,
Cc2d1a, Nrf1, Eci2, Hlcs, Kcnn2, Fndc4, Rint1, Ptcd2, Optn, Dmrt2, Neu1, Ap3m2, Cenph, Myo1c, Abca2, Snrpc, Ube2g2, Tmem271rt, Nfkb1, Npy4r, H13, Slx4ip, Ift54, Htr4, Rad51ap1,
Sptlc1, Ptk2b, Parp6, Ramp1, Mrnip, Pprc1, Cenpt, Fyco1, Scrn2, Ankdd1b, Scly, Eif3l, Spock1, Tsc22d4, Snap29, Ccar1, Calu, Rabl2, Mknk1, Ndst3, Sema6b, Pfn4, Srm, Cnep1r1, Mad2l1bp,
Lgi3, Cyb5a, Arhgap10, Pdia6, Osbpl5, Rbfa, Shank3, Pex11a, Dsg2, Polr2f, Usp8, Ppil4, Adck1, Cnppd1, Nek2, Gm43738, Bckdk, Shisa7, Septin2, AU041133, Zfhx2, Xndc1, Ndufb5, Chchd3, Rcl1,
Lmtk3, Phactr1, Trim66, Ocel1, Myl6b, Dnal4, Ak8, Zfp408, Slc3a2, Zfp37, Elp5, Syne4, Nrros, Neto1, Knstrn, Gkap1, Piezo1, Srcap, Dclre1a, Ccdc85a, Lrp11, Ubxn11, Pik3r4, Farp1, Neil2,
Mgat3, Sbf1, Usp22, Ehhadh, Zbtb37, Eya3, Sbds, Med18, C1qbp, Ldb3, Tspoap1, Tfb1m, Actr10, Zmat1, Alcam, Fbxw17, Wdr83, Il12b, Rfx8, Ak2, Wbp2nl, Ddx6, Metap1, Zfp106, Mrpl33,
Ptpn12, Ropn1, Sec14l2, Spcs2, Echdc2, Smarca4, Ift38, Bap1, Bsx, Phax, Ctns, Calcr, Pak1ip1, Terb2, Rnaseh1, Nudt9, Uck1, Spag6, Scamp2, Tlk2, Mtnr1b, Kdm5c, Tox4, Ints10, Axl,
Acp2, Tert, Zpr1, Pacrgl, Tbccd1, Chchd2, Rwdd1, Adamts3, Ca12, Tmem237, Rpe, Pde5a, Dhcr24, Tmem40, Micu1, Stab1, Rnaseh2b, Uqcrfs1, Wiz, Ubl3, Blmh, Ppih, Kif19a, Klk8, Sh3yl1,
Dynll2, Sec16a, Pex5, Adamts1, Polr2d, Myl2, Agrn, Nde1, Lgals1, Ddx24, Krt33a, Eva1c, Sez6l2, Atrip, Selenom, Pdcd2l, Kctd10, Fus, Atp6v1b2, Cab39l, Ndufc1, Nxf2, Foxp4, Ube3b, Pacsin3,
Epas1, Six1, Stpg4, Nle1, Cdc37l1, Pde4c, Usp15, Btg3, Pced1a, Tex26, Kcna4, Zfp628, Prmt5, Rab27a, Tmem14c, Gipc1, Plxdc1, Syp, Wdr12, Sec22a, Ddias, Txndc16, Mef2b, Lactb2, Tsacc,
Frmd6, Camk2d, Rsrc1, Sec61b, Cct8, Cfap210, Sez6l, Pola1, Tbl1xr1, Col2a1, Srpra, Hrh1, Paqr3, Myd88, Anapc10, Stau2, Ropn1l, Mrfap1, Kmt2a, Mov10l1, Cdc20b, Kpna6, Kyat3, Idi1, Tbcc,
Rprd2, Nfatc2ip, Exosc5, Chrne, Padi4, Ephx4, Shcbp1l, Otof, Acox1, Yaf2, Hook3, Mrps27, Dnah17, Rassf4, Nup93, Cfap100, Lipe, Lmo7, Ercc6l2, Gtpbp4, Necab1, Efcab11, Plscr3, Zfp607b, Lrrc59,
Cox7a2, Cct5, Lsamp, Ksr1, L1td1, Napepld, Abcc3, Acvr1b, Prr5, Stau1, Gpatch1, Gcnt1, Zbtb43, Vrk2, Nfu1, Gdap1l1, Upf3a, Arsg, Rogdi, Lamtor4, Shkbp1, Nsfl1c, Ufl1, Tnfrsf13c, Smc2,
Usp53, Piwil4, Vsnl1, Ero1a, Iqgap3, Duxf4, Atp5f1d, Itpa, Adgrb2, Gm28047, Clp1, Wdr70, Purb, Cox8a, Coq8b, Mks1, Pom121l12, Plcd3, Mpp3, Ppm1m, Lama2, Zbtb49, Rnaseh2c, Noxo1, Has3,
Immp1l, Stk32a, Slc22a4, Cox4i2, Slc12a3, Mrpl34, Rcc2, Prss50, Necap1, Rplp1, Ptrh2, Sipa1, Mphosph6, Map2, Uqcc5, Map2k7, Nfat5, Tmem205, Bik, Slc4a1ap, Cdk5rap2, Gnpnat1, Sclt1, Gm3336, Adad1,
Daam1, Klhl3, Top1mt, Selenbp1, Ggt7, Tnk1, Cnih3, Vps37d, Insrr, Kbtbd7, Zfp322a, Nrg3, Mettl15, Trim28, Abhd14b, Marf1, Klhl36, Necap2, Lancl2, Klf13, Pitpnc1, Snrpe, Zcchc8, Epo, Otulinl,
Snx29, Kcnj3, C8g, Ccdc68, Zfp69, Daglb, Sema6a, Plxnb3, Rab13, Camk2a, Zc3h12c, Dnase1l1, Ppcs, Slc34a2, Pfkp, Rassf1, Etnk2, Dpy19l2, Poll, Hspbap1, Tmco6, Pbk, S100a16, Zbtb35, Apbb3,
Nsmce3, Aasdh, Zkscan16, Atl2, Rgs22, Tgif1, Cd47, Ccnk, Actr5, Zfp148, Ppp1r18, Afap1l2, Hif3a, Ndufv3, Pdik1l, Cbln2, Cyren, Zfp235, Adnp, Kctd7, Marchf10, Qars1, Hps4, Mphosph8, Disp2,
Pygo2, Stmn1, Thop1, Tmem176a, Mettl17, Ino80, Hcfc1, Robo3, Psenen, Fgf11, Mtfr2, Trappc2b, Pou3f2, Aldh1l1, Cdk12, Cby1, Asb13, Opa1, Ybx2, Poc1a, Exosc3, Pros1, Adgra2, Sox1, Srrm4,
Sike1, Hand1, Nrip2, Bbx, Adgra1, Gpr108, Sphk2, Polr2e, Zfand2b, Mia3, Ptk7, Phf23, Ankle2, Syvn1, Stard5, Zfp583, Pycr2, Rad9b, Trp53i13, Atl3, Pon2, Cox19, Kiaa1522, Cav2, Acp5,
Sidt1, Ssh2, Rfx7, Teddm2, Cox6b2, Atp2b2, Cbx7, Ttll5, Ddx31, Sugt1, Cacfd1, Cul2, Txnl4b, Rhod, Dcaf6, Rims1, Rad54l2, Nxpe3, Tmx4, Spesp1, Lmf1, Tmem117, Pimreg, Psmd13, N4bp2,
Mapre1, Prss32, Miga1, Tdrd12, Prm2, Zfp62, H2ac22, Rbsn, Ranbp2, Wdr24, Trappc13, Nmu, Map9, Egf, Kcng1, Gramd1b, Ulk3, Smtnl2, Cit, Dgat1, Slc38a12, Prpf40b, Abhd4, Itga2b, Tbc1d24,
Fkbp6, Inhca, Ncstn, Ppil1, Polr1b, Adgrb3, Ralb, Trim47, Zfp46, Lhpp, Klc3, Gm5084, Rpp38, Oaz1, Erich2, Unc50, Brox, Adam9, Tbrg1, Def8, Ndufb3, Tmem167, Gm10663, Galnt1, Amot,
Snx11, St6gal2, Slc26a2, St6galnac4, Parp2, Pkdrej, Slit2, Inpp4a, Kat6a, St7, Bicd1, Pigo, Srrm1, Cdc25a, Rapgef2, Mrps5, Nr5a1, Ergic3, Alg6, Myo3a, Slc15a1, Cops7b, Per3, Smim8, Rpsa,
Dmtn, Baiap2l2, Mcfd2, Apeh, Urm1, Hgsnat, Zfp661, H2ac6, Lpin1, Efl1, Cacna1c, Shmt1, Pcdh1, Egln1, Sowahb, Melk, Sirpa, Cfap20, Rell1, Nrdc, Septin9, Ctdspl2, Fanci, Ddx56, 1700028K03Rik,
Anxa11, Slc25a43, Cog7, Selenos, Parn, Ube2i, Serpinf1, Atrn, Dad1, Hirip3, Ammecr1l, Fv1, Cryzl1, Rngtt, Selplg, Hist1h2ap, H2ac13, Pnpla8, Mdn1, Lrrk2, Cacna1a, Lsm2, Rad23a, Agbl4, Hnrnpa0,
Ppa2, Taf12, Irak3, Acaca, Mamstr, Lrriq4, Arhgef16, Zfp619, Asic2, Atf7ip2, Hes2, B4galt7, Pknox2, Pax6, Mgst1, Clcn7, Pgap2, Slitrk2, Kcnk6, Spdl1, Oaz2, Nipsnap3b, Setd3, Ube4b, Atp6v1h,
Ablim1, Dpcd, Col5a1, Pet117, Irak1, Ggcx, Zfp11, Gpn3, Rln1, Pde1c, Hcrtr2, Col1a1, Rex1bd, Phldb1, Mob1a, Dlg3, Mapk6, Calm2, Atp13a2, Polr3b, Rasgef1a, Spaca9, Wbp11, Ets1, Trpm5,
Cyth3, Rara, Mfsd2b, Trim17, Ro60, Tmem154, Aanat, Esx1, Sec23a, Mest, Alox5, Amotl2, Trim14, Fkbp11, Yju2, Dchs1, Klhdc10, Dusp23, Abhd2, Fmnl3, Flvcr2, Nbas, Ccdc106, Ggps1, Vps4b,
Tzmp1, Sack1c, Lrrc20, Fam227b, Bbs10, Smg6, Trappc4, Fam168b, Asb15, Sdhd, Rilpl1, Hivep3, Ncaph, Xpnpep3, Apbb2, Coq4, Prss21, Rinl, Dapk2, Cstad, Gga2, Jmjd8, Scn9a, Hmgn5, Eef1a1,
Atp5if1, Mafa, Wdr62, Pkia, Wdr4, Alkbh3, Kcnh8, Trim37, Cc2d1b, Exo5, Tnfsf12, Pnkp, Dhtkd1, Bhlhe40, Ints1, Wfdc10, Mapk15, Rpl34, Cthrc1, Nkx2-2, Ctdsp2, Adgrb1, Ctu2, Kctd13, Lin37,
Tomm6, Fhip1b, Zfp426, Cenpf, Swi5, Ripk2, Slc25a48, Adam18, Dnal1, Homer2, Btg1, Mto1, Ebf4, Amigo1, Hnf1b, Rtraf, Sf3a3, Nudc, Mcl1, Gramd4, Zbtb7a, Ankrd37, Thg1l, Pnldc1, Adgrf3,
Robo2, Adamts19, Kcnd3, Ino80c, Gm11149, Hoxa4, Rdh13, Zdhhc9, Ssbp3, Aars1, Slco3a1, Txnrd2, Tcf19, Nfkbiz, Tigar, Tmem143, Slc16a3, Lman2l, Spaca6, Nid2, Ndufs6, Tpx2, Arfip2, Mtmr14, Dnm2,
Aire, Podn, Afdn, Gnpat, Raet1e, Snrpa, Ankrd24, Zc3h15, Arfgef3, Nup107, Rps6ka1, Dgcr6, Baiap3, Tmed9, Rtca, Atp6v1c1, Psmg1, Wdr86, Perp, Klhl25, Otop2, Dhx38, Recql, Pold1, Uqcrc2,
Tmem128, Flot1, Gmds, Nrn1l, Dhx30, Polr3c, Ttc21b, Tomm7, Llgl2, Smad5, Gm20662, Syt15, Tmem167b, Lrfn5, Nlgn2, Traf7, Plk3, Cacna2d2, Hspa4l, Ildr2, Tenm1, Cdca4, Hdac11, Slc22a12, Knop1,
Dusp14, Meiob, Ndufaf7, Gpat2, Dpy19l3, Eif4enif1, Nubp2, Cisd3, Kcns1, Mpnd, Adat1, Serac1, Pom121l2, A930033H14Rik, Dpysl5, Slc35g1, Lars2, Hif1an, Lims2, Smurf1, Nmb, Atosb, Tmcc3, Myl12b, Ppa1,
Nop14, Saxo6, Trim13, Tomm5, Arl4d, Kif22, Slc39a13, Cyb5r1, Padi2, Prpf4, Wdr35, Dynlrb1, Eaf2, Haus1, Cage1, Ssb, Bloc1s2, Wdr11, Gm13090, Prkaa1, Npr2, Rab30, Tubb2b, Cd34, Prr36,
Il1r1, Gm10295, Atp6v1g2, Nox4, Gde1, Itsn1, Prss40, Asxl1, Dcakd, Iqch, Bnc2, Oser1, Mlph, Lrrcc1, Mef2d, AU040320, Plch2, Adcyap1r1, Zcchc18, Paqr6, Rtn2, Psmd12, Slc9a2, 4833439L19Rik, Lrr1,
Scp2, Ndufab1, Cdc6, Ercc6l, Poglut1, Krt78, Otub1, Vps52, Chaf1a, Chrdl2, Ciao2b, Prpf38a, Nars2, Cpeb3, Smim11, L3mbtl1, Tbcd, Supt6, Hdgfl2, Ttc9c, Mmp11, Dok4, Gal3st1, Usp30, Snca,
Mff, Slc35b3, Tsg101, Asah1, Hcn3, Ext2, Cep131, Pus1, A330017A19Rik, Lypd6, Misp, Clpsl2, R3hdm4, Sephs1, Xtbd1, Gm5447, Nfs1, Tcaf1, Wdr5, Tmem209, Bud23, Ephb6, Dnajc1, Trps1, Arl14ep,
Eif2s1, Dlst, Adap1, Zfp617, Csdc2, Rps29, Nell1, Cuedc1, Dennd1c, Neu3, Mtx1, Lkaaear1, Utp11, Il12a, Brsk1, Snrpg, Th, Gtpbp10, Hps3, Klhl34, Mmgt2, Stil, Cop1, Gins3, Spata2,
Psme2, Tnip2, Stk11, Bfar, Rab3il1, Abraxas2, Il12rb2, Slc38a3, Trim46, Spryd7, Ttc9b, Ereg, Gpr155, Fhl1, Gnb4, Acacb, Mansc1, Sulf2, Gstp1, Acss2, Ap3b1, Stard3, Nmnat1, Eif3i, Usp16,
Ubac1, Rnf31, Trim45, Nt5dc1, Fbxl18, Sel1l3, Agbl5, Wwox, Samd1, Zfp68, Cep162, Wdr72, Prelid1, Umps, Zfyve27, Mief2, Dnph1, Pex11g, Zfp82, Pdhx, Ptpn20, Anapc16, Arglu1, Frg2f1, Tsn,
Rpl28, Crtc2, Hormad1, Scaf11, Coro2b, Rnf20, Mga, Oxsr1, Gemin2, Mis18a, Rnf212, Aldh6a1, Enpp5, Mical2, Ifrd1, Haus7, Ccdc121rt3, Stard9, Thoc6, Pgrmc2, Dusp12, Cwc22, Mtnr1a, Zbtb45, 2310009B15Rik,
Mgarp, Rfk, Neurl1a, Sft2d1, Hpf1, Cebpg, Elob, Cfap54, Coil, Gle1, Wdr73, Plekha7, Mroh5, Mtfr1, Igsf9, Ikzf4, Commd1b, Masp2, Gorasp2, Qtgal, Gas2l3, Ykt6, Pdxdc1, Gpank1, Enah,
Fcmr, Tulp4, Tmem94, Cyp26b1, Lipa, B3galt6, Plpp5, Poldip2, Kdm2b, Gm10190, Commd3, Rubcn, Akip1, Ccdc14, Otx1, Noa1, Gstm5, Dgcr8, Tubb5, Zfp703, Spsb2, Mkks, Man2b2, Prss44, Pex10,
Akap5, Emc4, Ccdc59, Nudt17, Glb1l, Trap1, Pdss1, Bicd2, Scrib, Fam47e, Cox16, Ccn4, Parp4, Lsm5, Vamp4, Gemin4, Lsm4, Itgb3bp, Hars1, Gnb2, Lrrc75a, Spata24, Slirp, Lhx1, 2310022A10Rik,
Timm8b, Papolg, Ncoa7, Adgrg2, Med25, Hand2, Pigyl, Dnaja3, Sp4, Lancl1, Nrgn, Rsph3b, Zpbp2, Cfap77, Rbbp8, Aebp1, Rpf2, Thbs1, Gtf3c2, Dennd4b, Rln3, Acvr1, Ak4, Uba5, Stam,
Nup37, Angpt1, Pitx3, Zfp219, Sbno2, Tmem235, Elp4, Lrrtm1, Rab5if, Dtx2, Brca2, Shroom3, Sash1, Vps13c, Sugp2, Dipk2a, Nav3, Zfp87, Cerkl, Ywhaq, Rbck1, Rnft1, Safb2, Ddx11, Naa20,
Mfn2, Fabp3, Bod1, A730061H03Rik, Trpv2, Fyb2, Ecm1, Zbtb32, Efhc1, Pwwp3a, Fam171a2, Cdh15, Coa5, Prrc1, Zim1, Mplkip, Zfp768, Piga, Auts2, Bsg, Exoc2, Ccndbp1, Pgbd5, Cnot11, Coa4,
Urgcp, Nucks1, Gfra1, Agl, Med11, Cxxc4, Atg4c, Pdcl, Sar1b, Cabp2, Fahd1, En2, Far1, Prpf3, Man1a2, Gabra4, Mesd, Chmp6, Mapkapk3, Lef1, Ryr1, Arhgef10l, Atxn7l3b, Polr2m, Snrnp48,
Kif3b, Tmem164, Abcg8, Kri1, Kif23, Pet100, Sfswap, Rfx6, Ubxn8, Riox2, Prpf39, Snhg11, Slc36a4, Ago1, Ppp3r1, Ift43, Cimap1d, Rasl12, Pacrg, Tnni3, Nemp2, Cdkl1, Rpl13, Nudt22, Faap20,
Pfdn4, Rnf44, Slc35e3, Yipf1, Degs1, Ebna1bp2, Ercc3, Spata6, Popdc3, Dph5, Septin10, Stard10, Tesk1, Mycbp, Idh3b, 1110004F10Rik, Cox7a2l, Cep192, Lipg, Nudt1, Msh3, Abl1, Prkrip1, Ormdl2, P3h1,
Ebf2, Emc1, Ipo8, Cep295, Stt3a, Chid1, Hcls1, Use1, Cacna1d, Mmaa, Ints4, Rrp7a, Eef1b2, Cnnm4, Pabpc6, Noc3l, Ddost, Plau, Mfsd6l, Rwdd2b, Gem, Preb, Ago3, Septin4, Cipc,
Ankrd46, Cic, Aif1l, Capstert, Tmem170, Il20ra, Tulp1, Atp9a, Dleu7, Slc16a5, Rmdn1, Dsn1, Nipsnap1, Sec14l5, Cdca5, Ptcd3, Spin2c, Zfp879, Rcn3, Fam131b, Mrps18c, Pms1, Cfap69, 4933430I17Rik, Mis18bp1,
Cebpzos, Tyw1, Npl, Nedd4, Afg2a, Wasf2, Plin3, Phospho2, Tle3, Cmtr1, Ptges, Atp6v0b, Nup133, Nelfe, Nipa2, Prkag1, Ptpn18, Lratd1, Rpap2, Pafah1b3, Ik, Ccpg1, Prdm16, Nudt18, R3hcc1,
Pdgfrb, Pop1, Tdp2, Rnasek, Trip12, Bptf, Pced1b, Srp14, Spi1, Gm10271, Tmem106b, Nucb1, Kdg4, Pla2g2f, Ercc4, Abhd16a, Prpf18, Prkcq, Acp1, Klhl35, Msmo1, Nek8, Cd82, Zeb2, Tmem126a,
Cyb5d1, Gsn, Rpl24, Cycs, Fgf15, A730071L15Rik, Asb10, Desi2, Zcchc7, Cpne1, Glod4, Naa16, Nmd3, Ldhal6b, Spata7, Polr1a, Tgs1, Rcc1, Cnn3, Upp2, Tekt2, Timm44, R3hdm2, Snx10, Ltv1,
Rfc5, Tm2d2, Orc2, Cldn18, Pole3, Samd15, Dctn1, Sstr3, Pamr1, Hjurp, Cenpk, Icam5, Get1, Fam227a, Lekr1, Zfp110, Cimip2c, Spa17, Arhgap32, Slx9, Pafah1b2, Entrep3, Jakmip1, Fdxr, Tob2,
Smim10l1, Opa3, Msn, Rnmt, Wdr7, Mrpl39, Rasal3, Rassf2, Smyd5, Psmc3ip, Tex101, Sct, Glmn, Rangrf, Ptges3l, Slc35a3, Spart, Dpep3, Dbp, Ints9, Map3k10, Dach2, Pnma8b, Sptssa, Aatk,
Zc3h3, Diaph3, Cd83, Dync2h1, Hectd2, Hipk2, Edc4, Ddx25, Wdr26, Cgref1, Zfp397, Sgsm2, Clptm1, Tomm22, Bloc1s3, Ube2n, Safb, Cdv3, Fbf1, Polr1h, Samd5, Ndufs8, Cx3cl1, Sh3bp2, Efemp1,
Srpx, Rnf114, Nek7, Cryl1, Bcl6b, Trp53inp1, Xpc, Gmpr2, Bpifb3, Uchl5, Sult2b1, Zfp551, Psrc1, Sh3gl1, Helq, Ccdc50, Tspan5, Atp7a, Olfml3, Pot1a, Pik3r1, Birc2, Trabd, Ubxn2b, Msx2,
Cul9, Nob1, Paxip1, Mmd2, Rspry1, Cep126, Vmp1, Brd3, Ubfd1, Xab2, Sdhc, Dctn6, Ccdc61, Cenpa, Lrrc41, Bag1, Mettl25, Arpc5l, Arrb1, Cttnbp2nl, Dcaf13, Ankrd34b, Usp10, Nkx2-3, Zer1,
Fancg, Mpdz, Tbc1d17, Recql5, Mapk1ip1l, Spmip7, Rexo2, Mybpc2, Zfp974, Stard7, Zscan20, Cyb561, Acvr1c, Gldn, Creb3, Washc5, Ints2, Yy1, Foxj3, Brd7, Lrrc71, Ccn5, Cep250, Dusp26, Acot9,
Vamp8, Cds2, Dlg4, Asb7, Nsun4, Slc2a10, Rbm12, Nlrx1, Akt2, Mrpl3, Gpr156, Vsig10, Dhrs11, Pex3, Rere, Notch4, Dnajc27, Prdm1, Usp5, Aldh1b1, Asrgl1, Calm3, Ciz1, Ndufs3, Slc25a22,
Sart1, Slc4a8, Rsrc2, Gbx1, Dsel, Aqp3, Pik3c3, Slc29a1, Katnbl1, Mrps18a, Spin4, Sacm1l, 1810024B03Rik, Utp14b, Adprh, Cfap119, Prss36, Idua, Nckipsd, Ccdc120, Dbil5
